Set: cardiovascular diseases; obesity; virilism
Species: Homo sapiens
Database: Harmonizome dataset GAD Gene-Disease Associations
Description: disease cluster belonging to disease group cardiovascular (Genetic Association Database)
Set type: disease
Association: gene-disease associations curated from genetic association studies
Measurement: genetic association by data aggregation from genome-wide association and other genetic association studies

Genes (8):
APOB, APOE, CETP, CYP7A1, ITGB3, MTHFR, PON1, SERPINE1
